Wieacker-Wolff syndrome
Rattus norvegicus, Rat Genome Database disease ontology annotations

A syndromic X-linked intellectual disability characterized by severe intellectual deficit, microcephaly, exotropia, distal muscle wasting and low digital arches that has material basis in variation in chromosomal region Xq13-q22.

Identifier: DOID:0060815
Synonyms: contractures of feet, muscle atrophy, and oculomotor apraxia; MCS; Miles-Carpenter syndrome; Miles-Carpenter X-linked mental retardation syndrome; MRXS4; oculomotor apraxia, with congenital contractures and muscle atrophy
Parent terms: is a apraxia; is a syndromic X-linked intellectual disability; is a X-linked recessive disease; is a syndrome; is a ophthalmoplegia; is a muscular atrophy; is a Contracture
Evidence codes: ISO sequence orthology

Genes annotated directly (1):
- Zc4h2 (zinc finger C4H2-type containing): ISO from OMIM; ISO from ClinVar PMID:17576681; ISO from CTD PMID:26056227
